one-carbon metabolic process
Candida albicans SC5314, Gene Ontology annotations

The chemical reactions and pathways involving the transfer of one-carbon units in various oxidation states.

Identifier: GO:0006730
Synonyms: one carbon metabolic process; one carbon metabolism; one-carbon metabolism; one-carbon transfer metabolic process; one-carbon transfer metabolism
Parent terms: is a small molecule metabolic process
Child terms with annotated genes: tetrahydrofolate interconversion (7)
Aspect: biological process
Evidence codes: IEA electronic annotation; ISS sequence or structural similarity

Genes annotated directly (4):
- GLY1 (Gly1p): acts upstream of or within, ISS PMID:10641038
- MIS11 (trifunctional formate-tetrahydrofolate ligase/methenyltetrahydrofolate cyclohydrolase/methylenetetrahydrofolate dehydrogenase): acts upstream of or within, IEA
- SHM1 (glycine hydroxymethyltransferase): acts upstream of or within, ISS PMID:10641038
- SHM2 (glycine hydroxymethyltransferase): acts upstream of or within, ISS PMID:10641038

Further genes annotated to more specific terms (4):
MIS12 CAALFM_C210460CA CAALFM_C102020WA MET13
